# Lung_Potti06_45genes

Organism: Homo sapiens
Source: GeneSigDB
Tissue: Lung
Study organism: Human
Platform: affy_U133Plus2
Source paper: PMID 16899777, supp21

Supplementary Table 2. Genes in the metagenes selected for predicting recurrence. The genes contained in the top 9 metagenes selected in the tree model analyses together with Gene Ontology (GO) annotations.

Genes (42):
- ABCF1 (ATP binding cassette subfamily F member 1)
- ABHD5 (abhydrolase domain containing 5, lysophosphatidic acid acyltransferase)
- ACSL6 (acyl-CoA synthetase long chain family member 6)
- ACTL6A (actin like 6A)
- AMPD2 (adenosine monophosphate deaminase 2)
- ATN1 (atrophin 1)
- BCL7A (BAF chromatin remodeling complex subunit BCL7A)
- CAMK4 (calcium/calmodulin dependent protein kinase IV)
- CCDC28A (coiled-coil domain containing 28A)
- CD59 (CD59 molecule (CD59 blood group))
- CHD4 (chromodomain helicase DNA binding protein 4)
- CPE (carboxypeptidase E)
- CSH1 (chorionic somatomammotropin hormone 1)
- CYP2C9 (cytochrome P450 family 2 subfamily C member 9)
- CYP3A43 (cytochrome P450 family 3 subfamily A member 43)
- DNAJA1 (DnaJ heat shock protein family (Hsp40) member A1)
- EPOR (erythropoietin receptor)
- FZD2 (frizzled class receptor 2)
- GAA (alpha glucosidase)
- GNAS (GNAS complex locus)
- INSIG1 (insulin induced gene 1)
- IPO7 (importin 7)
- KIR2DL1 (killer cell immunoglobulin like receptor, two Ig domains and long cytoplasmic tail 1)
- MFHAS1 (multifunctional ROCO family signaling regulator 1)
- MSX2 (msh homeobox 2)
- MUC1 (mucin 1, cell surface associated)
- NDP (norrin cystine knot growth factor NDP)
- NMT1 (N-myristoyltransferase 1)
- NPEPPS (aminopeptidase puromycin sensitive)
- NRP2 (neuropilin 2)
- NUDT4 (nudix hydrolase 4)
- OVOL2 (ovo like zinc finger 2)
- PGRMC1 (progesterone receptor membrane component 1)
- PRP4K (pre-mRNA processing factor kinase PRP4K)
- PYGB (glycogen phosphorylase B)
- RPLP0 (ribosomal protein lateral stalk subunit P0)
- SCAMP4 (secretory carrier membrane protein 4)
- SSB (small RNA binding exonuclease protection factor La)
- SSX2IP (SSX family member 2 interacting protein)
- UPF1 (UPF1 RNA helicase and ATPase)
- VRK1 (VRK serine/threonine kinase 1)
- YLPM1 (YLP motif containing 1)
